Transcription factor: SALL3 (spalt like transcription factor 3)
Species: Homo sapiens
Database: ChEA3 tissue library, heart
Content: genes co-expressed with the factor in samples of this tissue

Co-expressed genes (300):
CDCA5, SKA3, PKMYT1, NKAIN1, KDM2B, EPHX3, PHF21B, RMI2, RNASEH2A, CDCA8, SEMA6A, HMGB3, GABRQ, SEPHS1, PHC1, KCNQ2, ORC1, NKX1-2, SYT6, CDC20, RAD54L, L1TD1, GPR143, USP44, GUCA1A,
FOXH1, TMEM125, GNG4, UBE2C, CRIPTO, RCC2, TESMIN, GPC2, ADGRG5, CHEK2, ZFP42, SLC7A3, MYBL2, CLDN6, SALL2, PLK1, NCAPH, CD24, CDC25A, GLDC, KIF2C, ESRP1, MCM7, PIMREG, EPHA1,
ADD2, SINHCAF, FXYD7, SPAG5, MIS18A, ESRP2, PMAIP1, KPNA2, VRTN, KRTCAP3, POU3F1, FOXA3, FGF19, C19orf84, AUNIP, FBL, CYP2S1, KDF1, RND2, PSRC1, TRIP13, DRAXIN, NUDT10, FRAT2, POC1A,
BUB1B, SULT4A1, AP1M2, CCNB1, HJURP, KIF5C, GINS2, PAK1, PAICS, CENPH, CBLC, VASH2, SACK1D, TCF3, RPRM, NMU, FOXB1, CEP72, PIF1, ETV4, TERF1, MCM6, SYN3, CCNB2, UBE2S,
SBK1, DPPA2, NELL2, HSP90AB1, VSTM2B, TIMELESS, RASAL1, SAE1, SEPTIN3, CDCA4, RPL39L, TMEM132D, CALB1, CARMIL2, PKLR, CKS1B, TERT, MAD2L2, MAP7, SNRPA, PTMA, NLRP7, FOXI3, LEFTY1, KIF4A,
DCAF12L1, NLE1, KIF5A, CDC25C, RP11-759L5.2, PFAS, ESPL1, DNMT3B, NCAPG2, LARGE2, CFAP95, GTSE1, B3GALT5, PDE6G, RP11-369G6.2, SOX2, FAM120A2P, TEDC2, LHFPL4, RPSAP28, FOXM1, PDZD4, CELSR3, AUTS2, MEIOB,
JPH4, NUP210, GDF3, DPF1, FA2H, INCENP, ZNF589, ZDHHC22, CARMIL3, DSCC1, SELENOV, RP11-214N15.5, CRYGEP, DLGAP5, MREG, FANCA, LPAR2, ZNF649, TCERG1L, GINS1, NELFA, RP11-538P18.1, CPNE9, MCM10, NUTM1,
NUDT1, ARHGAP19, CRABP1, NET1, NSUN7, FGF4, TFAP2C, RP11-388B24.4, SRSF7, CLDN7, ECEL1, RUVBL1, CDC6, CLDN3, MCM2, ZNF695, ST8SIA3, HIC2, CKMT1B, SLC5A6, UNG, ZNF398, PDCD2L, CKS2, HHLA1,
NANOGP8, LMNB1, DEPDC1B, BUB1, FANCD2, RP11-389O22.4, KLK8, SYNGR3, CHTF18, CKMT1A, CRIPTO3, TCF7, CORO2A, ZWINT, TDRP, GABRA3, NEFH, TTC9, TRAIP, RP11-240B13.2, LOC102724560, MAGEA4, EEF1A1P17, AURKA, PRR11,
HASPIN, PALM3, CENPU, C13orf42, UGT3A2, MTA3, RHOV, POU5F1, PIPOX, CAMKV, NPM1, RPS6KA1, SMARCD1, RP3-406A7.1, KRT8P5, EXO1, RPS23P7, SALL4, CLN8, LIN28A, LMNB2, CTB-85P21.1, CHEK1, LIG1, RPS15AP25,
TRIM28, PRSS8, ZIC3, ABRACL, SCGB3A2, KIF21B, ZNF48, KCNG3, DDX11, PIM2, RP11-166J22.1, RPSAP11, ZNF581, PAFAH1B3, RNF44, RP11-307I14.2, RAD51, RPL10L, WDHD1, FAM220CP, MATK, LSR, RTN4R, CRYBG2, KLK13,
GABRA5, CAD, VANGL2, CNMD, LIMD2, FGFR4, HTR3A, RP11-640N20.6, PRKCG, TK1, SERPINB9, HTR2C, UTF1, RPL4P3, CECR2, AC104131.1, DPEP3, TTLL4, CCNA2, CTD-2061E19.1, CACNA2D2, RRP1B, CRB3, RP11-204K16.1, DPYSL5
